Organism: Homo sapiens
Source: GeneSigDB
Tissue: Breast
Study organism: Human
Platform: Agilent_HumanGenome
Source paper: PMID 16729877, GeneTable1

Genes (54):
- ABAT (4-aminobutyrate aminotransferase)
- AGR2 (anterior gradient 2, protein disulphide isomerase family member)
- AIF1L (allograft inflammatory factor 1 like)
- ANXA1 (annexin A1)
- ART3 (ADP-ribosyltransferase 3 (inactive))
- BBOX1 (gamma-butyrobetaine hydroxylase 1)
- CDK6 (cyclin dependent kinase 6)
- CHST3 (carbohydrate sulfotransferase 3)
- CMBL (carboxymethylenebutenolidase homolog)
- CREB3L4 (cAMP responsive element binding protein 3 like 4)
- CTSV (cathepsin V)
- CYB5A (cytochrome b5 type A)
- CYP39A1 (cytochrome P450 family 39 subfamily A member 1)
- DNAJC12 (DnaJ heat shock protein family (Hsp40) member C12)
- DNALI1 (dynein axonemal light intermediate chain 1)
- DYNLRB2 (dynein light chain roadblock-type 2)
- EGFR (epidermal growth factor receptor)
- EN1 (engrailed homeobox 1)
- FABP7 (fatty acid binding protein 7)
- FBP1 (fructose-bisphosphatase 1)
- FMO5 (flavin containing dimethylaniline monoxygenase 5)
- GABRP (gamma-aminobutyric acid type A receptor subunit pi)
- GLIPR2 (GLI pathogenesis related 2)
- HACD1 (3-hydroxyacyl-CoA dehydratase 1)
- HORMAD1 (HORMA domain containing 1)
- INAVA (innate immunity activator)
- KRT23 (keratin 23)
- LEMD1 (LEM domain containing 1)
- LMO4 (LIM domain only 4)
- MACIR (macrophage immunometabolism regulator)
- MLPH (melanophilin)
- MSX2 (msh homeobox 2)
- NMB (neuromedin B)
- NOSTRIN (nitric oxide synthase trafficking)
- NPNT (nephronectin)
- PLCE1 (phospholipase C epsilon 1)
- PROM1 (prominin 1)
- PSAT1 (phosphoserine aminotransferase 1)
- RAP2A (RAP2A, member of RAS oncogene family)
- REEP1 (receptor accessory protein 1)
- RHOH (ras homolog family member H)
- S100A8 (S100 calcium binding protein A8)
- S100B (S100 calcium binding protein B)
- SCRG1 (stimulator of chondrogenesis 1)
- SLC27A2 (solute carrier family 27 member 2)
- SLC39A6 (solute carrier family 39 member 6)
- SLPI (secretory leukocyte peptidase inhibitor)
- SOD2 (superoxide dismutase 2)
- STK32B (serine/threonine kinase 32B)
- SUSD3 (sushi domain containing 3)
- SYNM (synemin)
- TFF3 (trefoil factor 3)
- ZIC1 (Zic family zinc finger 1)
- ZNF552 (zinc finger protein 552)

Signature: Breast_Sorlie06_54genes_Luminal_v_Basal
54-gene set for discrimination between luminal A and basal-like subtypes
